Organism: Mus musculus
Source: TransmiR v3, literature

Activated microRNAs (4):
- mmu-mir-33: PMID 25593129, 25810294
- mmu-mir-144: PMID 23519696
- mmu-mir-451: PMID 23519696
- mmu-mir-126a: Hep1-6;Liver, EMSA, ChIP; PMID 32221722

Repressed microRNAs (1):
- mmu-mir-199a-1: liver, EMSA, ChIP, Luciferase reporter assay; PMID 34774795

Transcription factor: Nr1h4 (nuclear receptor subfamily 1, group H, member 4)
